# glycosylphosphatidylinositol anchor biosynthetic pathway

Organism: Rattus norvegicus
Source: Rat Genome Database Pathway Ontology annotations
Evidence codes: IEA electronic annotation

Those metabolic reactions involved in the synthesis of glycosylphosphatidylinositol (GPI) anchors. The GPI anchor allows for the attachment of cell surface proteins to the cell membrane.

Genes annotated directly: IEA from KEGG (22):
Pign Pigu Pigl Piga Pigv Pigm Pgap1 Pigq Pigc Pigh Pigb Pigx Gpaa1 Pigw Pigp Gpld1 Pigo Pigk Dpm2 Pigs Pigg Pigt

Identifier: PW:0000161
Parent terms: is a glycan metabolic pathway
